Organism: Homo sapiens
Source: Harmonizome dataset Allen Brain Atlas Prenatal Human Brain Tissue Gene Expression Profiles
Set type: tissue
Association: gene-tissue associations by differential expression of gene across tissues
Measurement: gene expression by microarray

High expression (1455):
LOC286359, LOC440292, POLG, MRI1, SF3A1, SRRT, REC8, MAPRE1, EFTUD2, PLAT, TMEM158, PTGER4P2-CDK2AP2P2, EZR, PREX1, ELAVL1, SLC27A1, HMCES, HUWE1, FKBP4, MBD6, PSMC3IP, MYO9B, RCOR2, PCBP1, GPKOW,
TRIOBP, SERPING1, PRDX1, SNRPA, PAK2, LOC441722, ELAPOR1, UBOX5, SEC16A, CUL1, ELAC2, CACNG1, PSME1, ATP10B, HEPACAM, NPC1, COMMD4, DBN1, APBA3, DHODH, PRKX, LZTS2, GRAP, CSNK2B, IP6K2,
ACTG1P4, DRG2, LOC643441, CTBP2P5, NCAPD3, BMP7, SSRP1, NIT1, MBTPS1, FHOD3, CCS, RNASEH2A, MAPK7, PENK, BUB3, NASP, SEC13, GAR1, DNTTIP1, KCNMB3, TMEM94, HOPX, TBL3, SNRNP35, LOC727803,
HAUS5, LOC391334, C3orf85, HMGB3P24, PLA2G3, TMSB4X, HNRNPD, GNE, CASS4, PRPF31, FBLN1, IYD, CAPN9, NOP56P2, GTF2IRD2P1, NIPAL4, DDX11, SLC3A2, PFAS, DVL3, SEC23B, AATF, PPP1CA, TRIP13, HGD,
LMNB1, MFAP1, LIG1, GJC1, GCDH, KIF22, GNPDA1, PRKD2, CUX1, CHTOP, HMGB3P6, SZT2, SLC4A8, NELFE, SGCB, MMP15, SERTAD3, ACOX3, GTF2I, NKX3-2, PCDHB3, FOXP4, TGFB1I1, PPIAL4A, CLK3,
HNRNPM, NSRP1, HMGB3P27, HMGB3, SKP2, UNC13B, LUC7L2, CHST3, HMGB3P30, STOM, RALBP1, SETD7, INCENP, CNOT1, LOC148709, FUS, NXF1, UBE2S, HNRNPH3, TENM4, FNBP1, SYNRG, GLA, RNF214, CPT1A,
NCBP2, XRCC6, PANK4, SNX1, MDC1, FBN2, PACSIN2, CHAF1B, CHD4, CWF19L1, RTL8A, CARHSP1, CTNNA1, AS3MT, SARS2, RPS26, PKMYT1, NRG1, CNN2, HNRNPA1P12, PAAF1, ZBTB20-AS1, USP19, POTEM, STAT3,
VSX1, CA12, ATIC, SORBS3, ELOVL1, PRPF3, IQGAP3, LOC390705, DDX39A, CORO2B, HNRNPA3P1, CHTF18, SEMA6C, CCNF, EMC8, DPP9, LAMA5, ALG8, PRDM16-DT, GLB1, ABHD4, CDK2AP2, IRF7, SYNGR1, ST13P4,
SDR39U1, RBL1, HEMK2, SNRNP70, EXOSC10, LOC389842, SNX33, SERINC2, PPIF, ZC3H18, KLC1, TOB2, CELSR2, POLR2C, TACO1, PLXNB2, CTTN, SMARCAL1, ACTN4, AKAP8, ASAP1, RBM10, DNMT1, TMEM39B, GINS4,
POLA2, HMGB3P1, DCANP1, SYVN1, HNRNPA1, PSMD11, TPX2, AKR7L, ORC1, ALDH16A1, PMPCA, PPP2R3B, TSEN34, CCDC134, PPP1R35, COMT, HCFC1, EIF2B1, HYI, SLC16A1, NUBP1, MNX1, HMGB3P22, DTD1, DNAJA3,
SMG9, EDN2, NUB1, CDCA3, DHX8, PATL1, GNB1, DMRTA1, MRPS18A, OTUD5, EEFSEC, TSFM, APEX2, DDAH2, HNRNPA2B1, IDUA, CORO1C, MRPL9, FLOT2, NUCLEOLIN, GNG5, LINC00997, SRSF2, NEUROG1, RRP8,
SNRNP200, ZNF646, F9, NCSTN, E2F3, OR2T1, GSTM5, XRCC1, P3H1, PDPN, LRRC8C, PMF1, SFTA1P, HESX1, IGSF9, SMPD4, ABHD16A, AKR7A3, HEATR6, FEN1, CDK5RAP2, LRRC57, WDR83OS, POLR2J, IFI35,
UNC5A, PDK2, ZNF217, MRPS9, GATAD2A, SCRIB, TTI2, TACC3, MIDN, UPF1, KIF7, CRH, INTS11, ASH2L, ARHGAP17, PTGR1, WDR18, PATZ1, F3, METTL1, NHERF1, DHX16, LGALS3BP, GPS2, SLC25A18,
RNFT2, LMNB2, LOC100132831, ZFPL1, ING1, HDLBP, MED16, PPIE, AEBP1, EVA1C, LOC643438, GPR146, SDF4, BCKDHA, DCPS, CCL19, ACTBL2, PSTPIP1, SLX1A, MED12, NACA, CEP41, HNRNPA3, CAPZB, KIF19,
ACTMAP, SLC44A2, MYBL2, GK2, ZSWIM4, RHOXF2B, CPXM1, TCF3, DUS2, CYTH3, CAD, INVS, PKN3, SORD, FRG1BP, TCAF2, CD82, VPS33A, NOD1, HUNK, PRPF8, SLC1A5, ROBO2, DPAGT1, CKB,
OAS3, SEC24C, SPRY2, GNG13, SLC43A3, ALDH2, HNRNPA1P60, LINC01002, NCAPG2, ATPAF2, DPYSL4, ANP32B, LEMD2, TREX1, ARSH, PHF8, SCO1, LMF2, CYFIP1, POTEKP, KPNA1, WDR91, SSX2B, C7orf33, MESD,
MEN1, AAMP, BANP, FBXO32, VHL, RBCK1, KPNA2, ZNF777, OGDH, POLR2D, CDC25B, HNRNPK, TPM2, HNRNPA1P33, MOCOS, TRRAP, NXN, GEMIN4, ARHGEF18, SLC38A3, PAX4, ZNF516, CD177, SMARCE1, OGFOD3,
GEM, IPPK, KRTAP2-4, KCNQ3, TAF15, NME4, RERE, CEP131, NPHP4, SRSF4, ADAMTS7, ZNF207, TMEM186, NSUN2, EP300, RAB27A, PHLDB3, RHOJ, RAD51, LMCD1, PSMB2, PHRF1, CSTF2, VRK3, TBX1,
HOMER3, ARHGEF2, PRAG1, HNRNPA0, RALY, RFC2, VANGL2, THBS2, TTC28, SLC22A11, DNAJB12, OXLD1, KLF3, AURKB, CLEC9A, EIF2AK1, HELB, PARP1, MSN, RFT1, LAMC1, RELA, PLCG1, RPN2, PHACTR4,
STX10, PPP2R1B, COPZ1, CTSD, NCAPH2, TCEA2, SNRPB, ANP32BP1, PAF1, TPM4, ASL, HNRNPU, UBE2I, ATP6AP1L, PSD4, CTBP1-DT, SOX11, ST3GAL6, LYAR, TSPAN18, ADORA2B, ILF3, DHX9, FOXM1, SPANXB1,
IFITM4P, MKI67, NCAPD2, RPL14, GRAMD1B, GABARAP, TTI1, CTBP2P4, CHCHD7, MTHFD1, NACA4P, NPAT, C1QTNF3, COG2, CDC45, OAF, MDH2, KIF20A, MCM7, SBNO2, PLEKHO1, TNFRSF1A, CCDC17, SAXO4, KCNN1,
SNRPA1, NHERF4, GPN2, DDX55, DMRTB1, JMJD6, OR5H6, CUEDC2, DCAF1, EIF4A3, TRA2B, STIL, MCM4, AIF1L, KDELR3, LSM2, SART1, NRM, ZNF784, UCKL1, PUF60, ESPL1, HAUS8, NID1, TOE1,
EIF4E2, MDN1, ARAF, HDAC3, SMC1A, ERCC1, PRDX2, CNTN2, ZNF212, DTYMK, UPF3A, HNRNPAB, CDH4, ABHD3, CKAP2, XRCC6P5, HNRNPA1P35, AKR7A2, TM9SF1, TMPO, CKAP2L, TMEM161A, EEPD1, PTPN7, NAT10,
NOTCH3, IL12A, DDX19A, HLA-L, CEACAM20, HKDC1, GCG, DMRTA2, SLC6A12, DHTKD1, TDP1, IKZF5, CFI, IK, RTL5, PRECSIT, RFNG, C8orf82, MED18, IL10RB-DT, CDHR1, NINL, NR5A1, FES, FANCG,
BACC1, NLRP5, TMEM131L, INO80C, IDE, CEP85, BRME1, SMTN, MPV17, PACSIN3, GMEB2, MUM1, PEF1, RPS13, GNAI2, STOML2, RHPN2, QSOX2, SCAF1, WARS2, EIF1P3, GPR39, HOXA7, ACSBG1, PRELP,
CMTR1, NDUFC2, GPR15LG, SNRPC, ANKRD35, WSCD1, KMT5C, MYO10, TM6SF2, MORC2, BRAT1, TTYH3, ANKHD1, GPS1, AKR1B10P1, ANO7, INTS4, EIF3G, ANKHD1-EIF4EBP3, RFXANK, PDCD11, PLEKHG2, PLK1, DNAJB1, RAB5C,
SF3B2, UTP11, S100A5, CFAP20, KCNJ2-AS1, C1QB, CRSP8P, EIF3IP1, GMPPA, RPL23AP7, GLI2, SFXN1, GPC1, ARHGEF39, DECR1, ABTB2, SAPCD2, ASXL1, SYNCRIP, PHF21B, ACSS1, MSL2, SLC2A5, PROSER2, GCN1,
ARHGAP21, ZGRF1, TPD52L2, FMNL3, AURKA, CDH20, ITGB5, RANBP1, SAMD4B, SLC2A3, ZNF282, ZNF557, C1RL, TMEM185B, CASP10, MTMR14, HMGCL, AKAP8L, SLC2A4RG, LAMP1, TJP2, CLIP3, RECQL4, ZFAND3, KIAA2013,
EME1, RACGAP1, APOL4, BLZF1, SHMT2, EML6, THAP9, SLCO1C1, TACC2, EIF4A1P4, GABPB1, ZNF562, BRIP1, SPAG5, MDK, PTX4, TRAIP, JRK, TIPE1, NONO, VPS26C, FBXL12, LOC100131582, PABPN1, ECH1,
SRA1, RBM19, NAT9, TMEM131, POLR2J2, CENPF, WNK1, KRTAP19-1, P4HB, COG8, LOC100418883, IL13, FLNA, HLA-F, RPUSD1, SCARA3, PRR22, CD59, DAZAP1, ACTG1, SP2, ECHDC2, KLHDC4, PEAR1, LAS1L,
CRHR1, DNM2, ZCCHC4, PUS7, GCAT, MOV10, POP4, VPREB1, CABLES2, CFLAR, HEY2, LCN2, SMARCC1, TSPAN11, NUDT19, RTL8C, EMP2, WNT3A, TIMP1, APOL3, NEK9, DHRS1, TIMM44, TK1, RAD54L,
ZC3H12C, LOC644563, SNRPD3, ILKAP, DDB2, HNRNPKP3, ILK, KIFC1, POLD1, MRPL23, ARRDC4, TROAP, CYP20A1, ABCB1, SCRN1, ELOA, BMX, PCBP2, TAX1BP3, GML, E2F8, LOC100129034, C6orf89, IKBKB, DXO,
SYNPO, PAXIP1, DHFR2, RPA2, FCGR3B, ARAP3, GGT2P, OXTR, ADAMTS6, FBXO17, MIR924HG, SORBS2, NCKAP1, TBX18, VHRT, GINS2, C1orf94, PIMREG, ZC3H4, UNK, USP3, PRKY, CCDC12, MTMR11, NOL9,
RPLP1, DERL3, AEN, XRCC2, EIF3B, ST13P2, ACAD10, KAAG1, FADS2, PEA15, POU3F3, TFCP2, HLA-K, ELL, RHOXF2, SCGB3A2, EDF1, STIP1, CRTC2, HTR1D, ADIPOR2, ACP2, NSMCE1, TEDC2, OR7A17,
BRD7P3, HCRT, THSD4, LOC100130331, NEDD4L, MARVELD1, FLII, LOC100128361, RRP36, LOC401127, STBD1, EDARADD, TMEM177, ASAH2, FBH1, NUP93, MED11, H2AX, RRS1, PPP1R17, ZFP64, CUX2, ALKBH1, MAPK1IP1L, IRF9,
CELSR1, AGO1, GSE1, GRN, TICAM1, PRDM16, CRTAP, SAP30BP, HLA-B, ZNF840P, MARCKS, BUD13, KRTAP10-3, CASP1, CD9, CKAP5, GTSE1, GTF3C6, TRIM56, OR2A1, LINC01001, LOXL4, ARX, CD81, CCDC97,
DUSP14, HROB, NXNL2, EPS15L1, EPB41L5, UBE2CP4, CD99, STON1-GTF2A1L, FLNB, DDX27, QRICH1, KIF26A, RHOA, ACOX1, DCLRE1B, NUP85, CTSV, DPF2, SPC24, ELP5, MTMR12, CAPNS2, CASQ2, SMOC1, TFIP11,
B4GALT1, WDR5, YY1AP1, PLCE1, SEPHS1P4, YES1, ASB16, PRRC2A, NUP43, SERPINH1, ATP1B2, SWSAP1, LOC131055, MYT1, DOCK1, MED27, TYK2, KIF4A, PARVA, EMC4, SLC15A2, VKORC1, SNW1, TNFRSF9, FCGBP,
LOC401777, MCM6, AP4E1, GGTLC2, PUS1, RHOD, CHAF1A, TNFRSF11A, GEMIN7, SCD, FAM107A, RP1L1, GADD45G, TIFA, SCAMP2, TANGO6, TWNK, ACTR5, CYBC1, LRP10, PPP4C, CLCC1, GPRC5B, HUS1B, MYCBPAP,
CXCL6, PLIN2, EP400, CSAG4, SIGLEC7, C19orf48P, PLCD1, PYROXD2, ATL3, GINS1, ACTB, CTCF, RASD1, SCNM1, TRMT112P6, NAT1, HSD3B7, VCP, RNF20, PCDHGB3, TALDO1, RNF103, VPS28, SLCO4C1, HSPA1B,
RAB21, PLOD1, TAF5, RCOR3, TIMP2, RBM23, NCAPH, ATP13A1, RRP1B, KHDRBS1, H1-10, LGALS3, BAK1, HSPA2, GSTM4, PSMC3, SFPQ, ANGPTL2, ABCA2, SDHB, TTLL4, SMARCA4, TRIL, NAPSB, GSDMD,
HARS2, PPIAP26, CD164L2, GNS, KCNN3, SAP18, PLAGL2, NUP188, LAMC3, USP39, STAT6, PIGU, CITED2, SLC12A7, PCNA, MCM5, KCNJ8, IGDCC3, CDCA8, BTG1, PLIN3, TRMO, PHKA2, BAX, IFITM2,
TRABD2B, SOX3, KDR, VEGFC, CASKIN2, ARHGAP18, MYH10, CCDC124, SELENON, NPC2, CABP7, LOC643085, OR4M1, RPA1, ZNF8, TNC, CDC25A, GUCD1, HIRIP3, CD46, HCK, POFUT4, CREBBP, ANXA11, CCND2,
STYXL2, SYCE2, HMG20B, CDA, LOC646517, SPEN, ATP9B, GSN, HR, FGFR4, UQCRC1, ANP32AP1, FCRL3, BLM, RNASEK, EXOSC2, H2AZ2, DIDO1, NOSIP, SDCBP, CDC20, RGP1, REPS1, ACADS, MVB12A,
ANKLE2, SPECC1, NUP62, SLC22A12, ANKFY1, GPR152, ITPR3, NELFCD, SMIM7, IL20RB, XPO7, ACSF2, SACK1D, CDKAL1, PDIA4, GALNT5, ACP3, DCAF15, LOC150776, MT2A, GSTT1, PDLIM4, UHRF1, MICA, MTHFSD,
HDAC8, KHNYN, THBS1, KPNB1, CERK, MSH5, SLC39A11, PMVK, CDCA5, HLA-J, C12orf56, BTBD17, SCLY, MAZ, CPAP, MRPL58, IMPA2, SCUBE2, MAPKAPK3, LYN, APLP2, POM121B, TEP1, SLC31A1, WDR4,
WIPF1, ANP32CP, PDE1C, FOXN4, UNC5CL, ST13P18, RNF26, ZNF528, ITPRIPL1, OR1S2, TMBIM1, LOC645937, GPANK1, DDX19B, SUSD3, GC, IRF3, RHOT2, SLC38A10, AKR7A2P1, PLA2G6, SIT1, CEACAM22P, FBXO47, CIB1,
HNRNPF, IGFLR1, LRRC42, ATAD2, PSMD8, FUBP3, YARS2, DHRSX, CERS1, ECRG4, LOC729317, SVIL, MILR1, SLC7A3, C16orf86, SOX7, TBCD, TAF1C, SRR, HES6, FANCD2, DDX47, SRSF9, FXYD2, COL4A5,
H1-0, RPS11, TNIP2, NEK6, NR2E1, PFDN6, MN1, PHF19, CNTFR, AKR1B1, NUP160, ENTPD1, KBTBD12, GBP4, ETNK1, TCF7, ANP32A, TMEM179B, FKBP8, TYMS, ARHGAP11A, PINX1, INF2, SART3, TFG,
DNAJC4, ALG3, HSPB1, CHEK1, VPS39, COBL, OTOS, AK2, MAEA, DCAF7, PGPEP1, COPS7A, NES, UBE2C, GANC, PSMB8, MED14, C14orf119, PODN, TBL2, UBE2T, CMTM1, C1QTNF6, CYS1, LAMB2,
SLC22A23, PLP2, STK17A, CDK5RAP3, KANSL3, PDCD6IP, OR6V1, REEP4, FGFBP3, NPEPL1, ALYREF, GPT2, THYN1, MINDY1, AKAP17A, CENPW, WDR62, CDT1, ANP32E, HECA, MCM2, DDX39B, PHF23, TMX2, DAPK2,
SHKBP1, LCP2, CHMP2A, NACA2, CLMB, ZNRD2, PYCR1, EXT1, HDAC1, ARPIN, FLG2, DKC1, MLXIP, MEPCE, TMEM92, CLCF1, RCC1, ADAM32, MRPL16, EFS, TRPT1, SLC28A3, CEP89, PDHB, NFATC3,
CCNA2, ITGB1BP1, SRRM1, RECK, NLRX1, OTULIN, FGFR2, FTSJ3, CNOT12, POU2F1, TUT4, SHANK2-AS3, SNRPF, ANKRD53, EZH2, TBC1D22A-AS1, PLEKHG4B, LCP1, SNCAIP, CEMIP, RRM2, VGLL4, ZNF286A, VIRMA, SMARCB1,
WDR6, TSSK1B, GMPS, CASP7, DHFR, KRTCAP2, CENPH, PPFIBP2, IDH2, NUTF2, EPHB2, ZNF155, NEUROD4, EIF3I, FZD7, CZIB, SEMA3G, RUMY4, CENPL, PEMT, MAGEF1, IGSF3, SDF2L1, EIF1, SDHAF2,
SLC35A4, PHGR1, ZNF608, FBXL7, GALK1, RNF115, N4BP2L1, KIF14, PCDHB6, SPECC1L, ALDH6A1, LDB1, COG4, WRAP73, IRAK1, FKBP10, DPY19L1, APOBEC2, DDX23, C21orf58, STGC3, CDC16, NUP205, FAM182A, METTL3,
CENPM, MYL12A, GINS3, MYPOP, SLAMF1, C1orf226, MANF, DHRS3, WIPF3, STAP2, HLA-E, HMGN2P46, GPR156, PCSK7, JPT2, METTL22, EFEMP2, KIFBP, TAS2R45, FLJ16124, CAPG, LOC100049716, SUV39H2, FUT8, KRTAP4-2,
RAB8A, RBM8A, GFAP, LRP4, FAHD2B, NUDT9, P2RY8, PRSS55, ADGRF3, SALL1, THAP7, IRAK3, APPL2, OTX1, ETV6, POLR2G, MCM10, CHRAC1, LINC00239, DDX56, ARHGEF10L, CDK11B, DTL, SCUBE1, SDCCAG8,
BORCS8, SGTB, GNB5, MSI1, NFKBIB, NDE1, CXXC1, QPRT, NUDT8, TSPAN31, STT3A, ZBTB42, COL4A2, TRABD2A, E2F1, MED8, NIBAN2, UBE3B, PTBP1, CHERP, FAM13A, HAUS7, MAP3K14, EFHD2, COL6A1,
SURF6, TBC1D1, PPP1R13L, PLSCR3, DNAAF5

Low expression (168):
CLOCK, ZNF271P, ZNF613, TAX1BP1, DNAJC3-DT, CERT1, NORAD, POLR1F, CNTNAP5, ASNSD1, ARLN, KCNK1, PPARGC1A, NUCB2, STRADB, LGR4, KLC3, TCEAL1, NRG3, FERRY3, MRPS33, LOC100129852, ZC3H12B, GABRG1, IFT20,
BMP2, SLITRK3, DPY19L2P3, PTEN, TMEM117, ZNF415, RYR1, DENND10, C1orf52, ABCA5, COX20, TPK1, ZNF542P, SLC22A15, MAP9, PDZD7, DYNC2H1, LINC00324, ANKK1, HMX1, PPP3R1, HCFC2, TCEAL8, RAMP2-AS1, ARL6,
RNF32, MAP3K2, GALNT1, XK, PRKCI, XPA, MYLIP, NELL1, SMKR1, ZDBF2, AMD1, CCDC181, BFSP1, PLAA, CAMTA2, MBNL2, ANKRA2, STXBP5L, CEP290, SAMD5, PGBD4, FAM169A, NDFIP2, PLA2G12A, GAN,
CUL5, FBXO9, MORN2, PURG, EXOC6, RABEP1, LOC114224, PPFIBP1, ZNF148, PNPLA8, COXFA4, LYST, VAPA, CACNA2D3, MCRIP2, TRAM1L1, F8, TYW5, TMED8, EBAG9, DCAF17, ZNF436, LINGO2, WDR44, CLDN12,
SETDB2, CFAP36, TRANK1, RGS7, DLG2, TBC1D32, PRICKLE2, FMN2, KLHDC8A, NME5, ZFP2, TMEM232, CDKL3, TRIM52, ORC4, EPS15, TSPAN19, LOC731157, HACD1, MICU3, COX7B, KLK2, WNK3, EFHB, GPR155,
SLC27A5, CHMP2B, HS6ST3, PMS2P10, CHORDC1, TMEM126A, CXCL8, ZNF391, CATSPERT, NGEF, PRRG1, JAKMIP3, CACNG5, CNOT6L, BDP1, DACH2, CCDC184, SPON1, DKFZP586I1420, LKAAEAR1, ATF7IP2, RGSL1, EFCAB5, ARL6IP5, KCNQ1OT1,
FAM229B, DNAJB14, CYP3A43, ST8SIA3, OSTM1, MYL7, RAB11FIP2, SHISA9, FAM135A, KDM7A-DT, EIF3J, GCNT4, ZXDA, LGI2, ZFYVE9, GPLD1, CDK20, UBLCP1

Gene set: outer SZ in superolateral temporal cortex
